Disease: Aggressive Systemic Mastocytosis
Species: Homo sapiens
Database: DisGeNET, all sources
UMLS: C1112486
Class: Neoplastic Process

Score 0.3 or more (2):
KIT, HMOX1

Score below 0.1, mostly text-mined (11):
TNFRSF8, FLT3, SMPD1, H19, ACTB, IL13, ITGA7, MFGE8, TGFB1, UBE2N, ZMYND10
